GO term: negative regulation of neuron projection arborization
Species: Mus musculus
Database: Gene Ontology annotations
Description: Any process that stops, prevents or reduces the frequency, rate or extent of the process in which the anatomical structures of a neuron projection are generated and organized into branches.
Identifier: GO:0150013
Synonyms: negative regulation of neurite arborization; negative regulation of neurite branching; negative regulation of neuron projection branching
Parent terms: is a negative regulation of cell projection organization; is a negative regulation of developmental process; is a regulation of neuron projection arborization
Regulates: negatively regulates neuron projection arborization
Aspect: biological process
Evidence codes: IMP mutant phenotype

Genes annotated directly (1):
- Spry3 (sprouty RTK signaling antagonist 3): involved in, IMP PMID:26089202
